Organism: Mus musculus
Source: Gene Ontology annotations
Aspect: molecular function
Evidence codes: IBA biological aspect of ancestor; ISO sequence orthology; ISS sequence or structural similarity

Genes annotated directly (3):
- Slc35e3 (solute carrier family 35, member E3): enables, IBA
- Slc35d2 (solute carrier family 35, member D2): enables, ISS; ISO; ISO PMID:15082721
- Atp2a1 (ATPase, Ca++ transporting, cardiac muscle, fast twitch 1): enables, ISO

Further genes annotated to more specific terms (12):
- Slc35d1 (solute carrier family 35 (UDP-glucuronic acid/UDP-N-acetylgalactosamine dual transporter), member D1)
- Slc35b1 (solute carrier family 35, member B1)
- Slc35g3 (solute carrier family 35, member G3)
- Slc35a1 (solute carrier family 35 (CMP-sialic acid transporter), member 1)
- Slc35b4 (solute carrier family 35, member B4)
- Slc35d3 (solute carrier family 35, member D3)
- Slc35a3 (solute carrier family 35 (UDP-N-acetylglucosamine (UDP-GlcNAc) transporter), member 3)
- Slc35a2 (solute carrier family 35 (UDP-galactose transporter), member A2)
- Slc35c1 (solute carrier family 35, member C1)
- Slc35a5 (solute carrier family 35, member A5)
- Slc35a4 (solute carrier family 35, member A4)
- Gprasp3 (G protein-coupled receptor associated sorting protein family member 3)

GO term: nucleotide-sugar transmembrane transporter activity
Enables the transfer of a nucleotide-sugar from one side of a membrane to the other. A nucleotide-sugar is any nucleotide in which the distal phosphoric residue of a nucleoside 5'-diphosphate is in glycosidic linkage with a monosaccharide or monosaccharide derivative.
Identifier: GO:0005338
Parent terms: is a organophosphate ester transmembrane transporter activity; is a nucleobase-containing compound transmembrane transporter activity; is a carbohydrate derivative transmembrane transporter activity
Child terms with annotated genes: pyrimidine nucleotide-sugar transmembrane transporter activity (12); purine nucleotide-sugar transmembrane transporter activity (2)
